Organism: Xenopus laevis
Source: Xenbase phenotype annotations

Genes whose perturbation gives this phenotype (2):
- pnhd.L (pinhead L homeolog): mRNA injection PMID:14745953
- pnhd.S (pinhead S homeolog): mRNA injection PMID:14745953

Phenotype: abnormal trunk morphology
Any unspecified morphological anomaly of the trunk, such as, for example, abnormal shape or colour.
Identifier: XPO:0101735
Synonyms: abnormal morphology of trunk
